TLR3 (Homo sapiens): relations recorded in curated interaction databases

TLR3 interacts with ATP2A3 (BioGRID) [PMID 33961781]; BIRC2 (BioGRID) [PMID 27810922]; BIRC3 (BioGRID) [PMID 27810922]; BLK (BioGRID) [PMID 33961781]; CASP8 (BioGRID) [PMID 27810922]; CD14 (HPRD) [PMID 16473828]; CFTR (IntAct) [PMID 35156780]; CHEK2 (IntAct/BioGRID) [PMID 25640309]; CISD2 (BioGRID) [PMID 33961781]; CNOT6L (BioGRID) [PMID 33961781]; CSK (HPRD) [PMID 16858407]; EIF2AK2 (HPRD) [PMID 12609980]; FADD (BioGRID) [PMID 27810922]; HLA-DRA (BioGRID) [PMID 24600555]; IKBKG (BioGRID) [PMID 27810922]; IRAK2 (BioGRID) [PMID 17878161]; IRGM (BioGRID) [PMID 25891078]; KCND2 (BioGRID) [PMID 30758987]; KCND3 (BioGRID) [PMID 30758987]; LRRC40 (BioGRID) [PMID 33961781]; MAP2K6 (BioGRID) [PMID 12609980]; MAP3K7 (BioGRID/HPRD) [PMID 12609980, 16115877]; MBL2 (IntAct) [PMID 24530528]; MYD88 (BioGRID/HPRD) [PMID 12646618]; NPC1 (BioGRID) [PMID 33144569].
TLR3 interacts with PIGH (BioGRID) [PMID 33961781]; PIK3R1 (IntAct/BioGRID) [PMID 15502848, 16858407]; RBCK1 (BioGRID) [PMID 27810922]; RBM39 (BioGRID) [PMID 28302793]; RIPK1 (BioGRID) [PMID 16115877, 27810922]; RNF115 (BioGRID) [PMID 35343654]; RNF123 (BioGRID) [PMID 29676528]; RNF170 (BioGRID) [PMID 31076723]; RNF216 (BioGRID/HPRD) [PMID 15107846]; RNF31 (BioGRID) [PMID 27810922]; SHARPIN (BioGRID) [PMID 27810922]; SIGLEC10 (IntAct) [PMID 25187624]; SIGLEC11 (IntAct) [PMID 25187624]; SIGLEC5 (IntAct) [PMID 25187624]; SIGLEC6 (IntAct) [PMID 25187624]; SIGLEC7 (IntAct) [PMID 25187624]; SIGLEC9 (IntAct) [PMID 25187624]; SRC (IntAct) [PMID 16858407]; SYK (BioGRID) [PMID 23962979]; TAB2 (BioGRID/HPRD) [PMID 12609980]; TBK1 (BioGRID) [PMID 21911421, 27810922]; TICAM1 (BioGRID/HPRD) [PMID 12539043, 14982987, 25736436, 27810922, 31511519]; TICAM2 (HPRD) [PMID 14519765]; TOLLIP (IntAct/BioGRID) [PMID 21903422]; TRAF3 (IntAct/BioGRID) [PMID 21903422].
TLR3 interacts with TRAF6 (BioGRID/HPRD) [PMID 12609980, 16115877, 21911421, 27810922]; TRIL (IntAct) [PMID 21911501]; TRIM69 (BioGRID) [PMID 21911421]; UNC93B1 (IntAct/BioGRID) [PMID 22164301, 31604943]; VIRMA (BioGRID) [PMID 29507755]; WDFY1 (BioGRID) [PMID 25736436].